Compound: dmnq
Species: Homo sapiens
Database: DSigDB
Evidence: ChEMBL activity

Targets (10):
- ALDH1A1 (aldehyde dehydrogenase 1 family member A1): Potency 14125.4 nM
- CYP1A2 (cytochrome P450 family 1 subfamily A member 2): AC50 3981.07 nM
- CYP3A4 (cytochrome P450 family 3 subfamily A member 4): Potency 19952.6 nM; AC50 19952.6 nM
- EHMT2 (euchromatic histone lysine methyltransferase 2): Potency 19952.6 nM
- HIF1A (hypoxia inducible factor 1 subunit alpha): Potency 7943.3 nM
- KDM4E (lysine demethylase 4E): Potency 11220.2 nM
- MAPT (microtubule associated protein tau): Potency 12589.3 nM
- POLB (DNA polymerase beta): Potency 28183.8 nM
- THPO (thrombopoietin): Potency 3981.1 nM
- TP53 (tumor protein p53): Potency 6309.6 nM; Potency 3981.1 nM
